Structure: larval foregut atrium
Species: Drosophila melanogaster
Database: Alliance of Genome Resources curated wild-type expression
Description: Most anterior stretch of the embryonic/larval foregut. Its posterior boundary, where the pharynx starts is immediately posterior to the openings of the salivary gland ducts.
Identifier: FBbt:00005615
Parent terms: is a dorsal ectoderm derivative; is a gut section; part of embryonic/larval foregut

Genes expressed here (232):
- 18w: (embryonic stage 14, RNA in situ); (embryonic stage 16, RNA in situ); 2 more
- Acat2: (embryonic stage 16, RNA in situ); (embryonic stage 14, RNA in situ); 2 more
- AdamTS-B (ADAM metallopeptidase with thrombospondin type 1 motif B): (embryonic stage 12, RNA in situ); (embryonic stage 11, RNA in situ); 4 more
- Aldh-III: (embryonic stage 13, RNA in situ); (embryonic stage 14, RNA in situ); 2 more
- AnxB11: (embryonic stage 13, RNA in situ); (embryonic stage 16, RNA in situ); 4 more
- apt: (embryonic stage 15, RNA in situ); (embryonic stage 16, RNA in situ); 4 more
- Atg13: (embryonic stage 13, RNA in situ); (embryonic stage 15, RNA in situ); 2 more
- Awh: (embryonic stage 14, RNA in situ); (embryonic stage 15, RNA in situ); 4 more
- betaTub56D: (embryonic stage 13, RNA in situ); (embryonic stage 14, RNA in situ); 4 more
- bmm: (embryonic stage 12, RNA in situ); (embryonic stage 11, RNA in situ)
- bou: (embryonic stage 14, RNA in situ); (embryonic stage 16, RNA in situ); 2 more
- btn: (embryonic stage 15, RNA in situ); (embryonic stage 16, RNA in situ); 4 more
- btsz: (embryonic stage 16, RNA in situ); (embryonic stage 13, RNA in situ); 2 more
- Cad96Ca: (embryonic stage 14, RNA in situ); (embryonic stage 13, RNA in situ); 2 more
- Cda4: (embryonic stage 14, RNA in situ); (embryonic stage 16, RNA in situ); 2 more
- Cda5: (embryonic stage 15, RNA in situ); (embryonic stage 13, RNA in situ); 2 more
- CG10171: (embryonic stage 14, RNA in situ); (embryonic stage 15, RNA in situ); 2 more
- CG10211: (embryonic stage 14, RNA in situ); (embryonic stage 16, RNA in situ); 2 more
- CG10413: (embryonic stage 15, RNA in situ); (embryonic stage 13, RNA in situ); 2 more
- CG10657: (embryonic stage 13, RNA in situ); (embryonic stage 16, RNA in situ); 2 more
- CG10939: (embryonic stage 11, RNA in situ); (embryonic stage 14, RNA in situ); 4 more
- CG11069: (embryonic stage 15, RNA in situ); (embryonic stage 11, RNA in situ); 4 more
- CG11147: (embryonic stage 15, RNA in situ); (embryonic stage 14, RNA in situ); 2 more
- CG11275: (embryonic stage 13, RNA in situ); (embryonic stage 16, RNA in situ); 2 more
- CG1146: (embryonic stage 11, RNA in situ); (embryonic stage 12, RNA in situ)
- CG11714: (embryonic stage 15, RNA in situ); (embryonic stage 16, RNA in situ); 2 more
- CG11836: (embryonic stage 13, RNA in situ); (embryonic stage 16, RNA in situ); 2 more
- CG12206: (embryonic stage 15, RNA in situ); (embryonic stage 13, RNA in situ); 2 more
- CG12581: (embryonic stage 13, RNA in situ); (embryonic stage 16, RNA in situ); 2 more
- CG13082: (embryonic stage 14, RNA in situ); (embryonic stage 15, RNA in situ); 2 more
- CG13362: (embryonic stage 16, RNA in situ); (embryonic stage 14, RNA in situ); 2 more
- CG13506: (embryonic stage 15, RNA in situ); (embryonic stage 14, RNA in situ); 2 more
- CG13606: (embryonic stage 15, RNA in situ); (embryonic stage 16, RNA in situ); 2 more
- CG13631: (embryonic stage 16, RNA in situ); (embryonic stage 14, RNA in situ); 2 more
- CG13868: (embryonic stage 12, RNA in situ); (embryonic stage 11, RNA in situ)
- CG14107 (uncharacterized protein): (embryonic stage 16, RNA in situ); (embryonic stage 13, RNA in situ); 2 more
- CG14427: (embryonic stage 13, RNA in situ); (embryonic stage 15, RNA in situ); 2 more
- CG14626 (uncharacterized protein): (embryonic stage 13, RNA in situ); (embryonic stage 16, RNA in situ); 2 more
- CG14636: (embryonic stage 14, RNA in situ); (embryonic stage 13, RNA in situ); 2 more
- CG14830: (embryonic stage 16, RNA in situ); (embryonic stage 15, RNA in situ); 2 more
- CG14866 (uncharacterized protein): (embryonic stage 14, RNA in situ); (embryonic stage 15, RNA in situ); 2 more
- CG14960: (embryonic stage 15, RNA in situ); (embryonic stage 14, RNA in situ); 2 more
- CG14995: (embryonic stage 13, RNA in situ); (embryonic stage 16, RNA in situ); 2 more
- CG16786: (embryonic stage 16, RNA in situ); (embryonic stage 13, RNA in situ); 2 more
- CG16798: (embryonic stage 14, RNA in situ); (embryonic stage 13, RNA in situ); 2 more
- CG17032: (embryonic stage 15, RNA in situ); (embryonic stage 14, RNA in situ); 2 more
- CG17321: (embryonic stage 14, RNA in situ); (embryonic stage 15, RNA in situ); 2 more
- CG17549: (embryonic stage 16, RNA in situ); (embryonic stage 14, RNA in situ); 4 more
- CG18549: (embryonic stage 15, RNA in situ); (embryonic stage 13, RNA in situ); 2 more
- CG18766: (embryonic stage 16, RNA in situ); (embryonic stage 12, RNA in situ); 4 more
- CG1910: (embryonic stage 12, RNA in situ); (embryonic stage 11, RNA in situ)
- CG2065: (embryonic stage 13, RNA in situ); (embryonic stage 14, RNA in situ); 2 more
- CG31038: (embryonic stage 14, RNA in situ); (embryonic stage 16, RNA in situ); 2 more
- CG31145: (embryonic stage 16, RNA in situ); (embryonic stage 14, RNA in situ); 2 more
- CG31321: (embryonic stage 14, RNA in situ); (embryonic stage 13, RNA in situ); 2 more
- CG3734: (embryonic stage 13, RNA in situ); (embryonic stage 15, RNA in situ); 2 more
- CG3842: (embryonic stage 14, RNA in situ); (embryonic stage 15, RNA in situ); 2 more
- CG4194 (uncharacterized protein): (embryonic stage 15, RNA in situ); (embryonic stage 16, RNA in situ); 4 more
- CG42268: (embryonic stage 14, RNA in situ); (embryonic stage 16, RNA in situ); 2 more
- CG42673: (embryonic stage 14, RNA in situ); (embryonic stage 13, RNA in situ); 2 more
- CG43366: (embryonic stage 14, RNA in situ); (embryonic stage 16, RNA in situ); 2 more
- CG45064: (embryonic stage 15, RNA in situ); (embryonic stage 16, RNA in situ); 2 more
- CG45065: (embryonic stage 16, RNA in situ); (embryonic stage 13, RNA in situ); 2 more
- CG4576: (embryonic stage 13, RNA in situ); (embryonic stage 14, RNA in situ); 2 more
- CG4629: (embryonic stage 13, RNA in situ); (embryonic stage 16, RNA in situ); 2 more
- CG4702: (embryonic stage 15, RNA in situ); (embryonic stage 16, RNA in situ); 2 more
- CG5493 (uncharacterized protein): (embryonic stage 14, RNA in situ); (embryonic stage 15, RNA in situ); 2 more
- CG5966: (embryonic stage 16, RNA in situ); (embryonic stage 13, RNA in situ); 2 more
- CG6398: (embryonic stage 15, RNA in situ); (embryonic stage 13, RNA in situ); 2 more
- CG6565: (embryonic stage 15, RNA in situ); (embryonic stage 14, RNA in situ); 2 more
- CG6739: (embryonic stage 15, RNA in situ); (embryonic stage 16, RNA in situ); 2 more
- CG6847: (embryonic stage 15, RNA in situ); (embryonic stage 16, RNA in situ); 2 more
- CG7296: (embryonic stage 15, RNA in situ); (embryonic stage 11, RNA in situ); 4 more
- CG7778: (embryonic stage 16, RNA in situ); (embryonic stage 13, RNA in situ); 2 more
- CG8306: (embryonic stage 12, RNA in situ); (embryonic stage 13, RNA in situ); 4 more
- CG8388 (uncharacterized protein): (embryonic stage 15, RNA in situ); (embryonic stage 14, RNA in situ); 2 more
- CG8483 (uncharacterized protein): (embryonic stage 13, RNA in situ); (embryonic stage 11, RNA in situ); 4 more
- CG8736: (embryonic stage 16, RNA in situ); (embryonic stage 14, RNA in situ); 2 more
- CG9628: (embryonic stage 15, RNA in situ); (embryonic stage 16, RNA in situ); 2 more
- CG9747: (embryonic stage 14, RNA in situ); (embryonic stage 15, RNA in situ); 2 more
- chas: (embryonic stage 16, RNA in situ); (embryonic stage 13, RNA in situ); 2 more
- chrb (charybde): (embryonic stage 11, RNA in situ); (embryonic stage 16, RNA in situ); 4 more
- Cht10: (embryonic stage 15, RNA in situ); (embryonic stage 16, RNA in situ); 2 more
- Cont (Contactin): (embryonic stage 16, RNA in situ); (embryonic stage 12, RNA in situ); 4 more
- cora: (embryonic stage 12, RNA in situ); (embryonic stage 11, RNA in situ); 4 more
- Cpr11B: (embryonic stage 16, RNA in situ); (embryonic stage 15, RNA in situ); 2 more
- Cpr49Ac: (embryonic stage 15, RNA in situ); (embryonic stage 13, RNA in situ); 4 more
- Cpr56F: (embryonic stage 16, RNA in situ); (embryonic stage 13, RNA in situ); 2 more
- Cpr62Bb: (embryonic stage 15, RNA in situ); (embryonic stage 13, RNA in situ); 2 more
- Cpr62Bc: (embryonic stage 14, RNA in situ); (embryonic stage 16, RNA in situ); 2 more
- Cpr97Ea: (embryonic stage 13, RNA in situ); (embryonic stage 16, RNA in situ); 2 more
- crok: (embryonic stage 16, RNA in situ); (embryonic stage 15, RNA in situ); 4 more
- CtsL2: (embryonic stage 14, RNA in situ); (embryonic stage 15, RNA in situ); 2 more
- Cyp18a1: (embryonic stage 14, RNA in situ); (embryonic stage 16, RNA in situ); 2 more
- Cyp301a1: (embryonic stage 16, RNA in situ); (embryonic stage 15, RNA in situ); 2 more
- Cyp49a1: (embryonic stage 13, RNA in situ); (embryonic stage 14, RNA in situ); 2 more
- Cys: (embryonic stage 14, RNA in situ); (embryonic stage 12, RNA in situ); 4 more
- daw (dawdle): (embryonic stage 15, RNA in situ); (embryonic stage 16, RNA in situ); 2 more
- Dfd: (embryonic stage 13, RNA in situ); (embryonic stage 16, RNA in situ); 2 more
- disco: (embryonic stage 12, RNA in situ); (embryonic stage 13, RNA in situ); 4 more
- disco-r: (embryonic stage 11, RNA in situ); (embryonic stage 16, RNA in situ); 4 more
- Dr: (embryonic stage 16, RNA in situ); (embryonic stage 15, RNA in situ); 2 more
- drm (drumstick): (embryonic stage 15, RNA in situ); (embryonic stage 13, RNA in situ); 2 more
- dsx-c73A: (embryonic stage 13, RNA in situ); (embryonic stage 16, immunohistochemistry) PMID:18351665; 8 more
- Dus2: (embryonic stage 14, RNA in situ); (embryonic stage 16, RNA in situ); 2 more
- dysf: (embryonic stage 11, RNA in situ); (embryonic stage 14, RNA in situ); 4 more
- E(spl)m3-HLH: (embryonic stage 11, RNA in situ); (embryonic stage 12, RNA in situ)
- E(spl)mbeta-HLH: (embryonic stage 14, RNA in situ); (embryonic stage 15, RNA in situ); 2 more
- EbpIII: (embryonic stage 14, RNA in situ); (embryonic stage 13, RNA in situ); 2 more
- ed: (embryonic stage 16, RNA in situ); (embryonic stage 15, RNA in situ); 4 more
- Egfr: (embryonic stage 13, RNA in situ); (embryonic stage 14, RNA in situ); 2 more
- Egfrap: (embryonic stage 16, RNA in situ); (embryonic stage 14, RNA in situ); 2 more
- egl: (embryonic stage 14, RNA in situ); (embryonic stage 15, RNA in situ); 4 more
- egr: (embryonic stage 16, RNA in situ); (embryonic stage 15, RNA in situ); 2 more
- Elovl7: (embryonic stage 15, RNA in situ); (embryonic stage 13, RNA in situ); 2 more
- ems: (embryonic stage 16, RNA in situ); (embryonic stage 14, RNA in situ); 4 more
- en: (embryonic stage 11, RNA in situ); (embryonic stage 13, RNA in situ); 4 more
- eRF3 (eukaryotic translation release factor 3): (embryonic stage 16, RNA in situ); (embryonic stage 14, RNA in situ); 2 more
- esg: (embryonic stage 14, RNA in situ); (embryonic stage 16, RNA in situ); 2 more
- Fatp1: (embryonic stage 16, RNA in situ); (embryonic stage 15, RNA in situ); 2 more
- Fbxl7 (F-box and leucine-rich repeat protein 7): (embryonic stage 14, RNA in situ); (embryonic stage 13, RNA in situ); 2 more
- fd96Cb: (embryonic stage 12, RNA in situ); (embryonic stage 11, RNA in situ)
- fj: (embryonic stage 13, RNA in situ); (embryonic stage 14, RNA in situ); 2 more
- fng: (embryonic stage 14, RNA in situ); (embryonic stage 15, RNA in situ); 2 more
- ft: (embryonic stage 13, RNA in situ); (embryonic stage 14, RNA in situ); 2 more
- Fur1: (embryonic stage 15, RNA in situ); (embryonic stage 16, RNA in situ); 2 more
- fz2: (embryonic stage 12, RNA in situ); (embryonic stage 11, RNA in situ)
- Gbs-70E: (embryonic stage 15, RNA in situ); (embryonic stage 12, RNA in situ); 4 more
- gem: (embryonic stage 16, RNA in situ); (embryonic stage 15, RNA in situ); 2 more
- Glut4EF: (embryonic stage 13, RNA in situ); (embryonic stage 16, RNA in situ); 2 more
- gsb-n: (embryonic stage 11, RNA in situ); (embryonic stage 12, RNA in situ); 4 more
- GstE6: (embryonic stage 16, RNA in situ); (embryonic stage 14, RNA in situ); 2 more
- H15: (embryonic stage 16, RNA in situ); (embryonic stage 14, RNA in situ); 2 more
- Hexo1: (embryonic stage 16, RNA in situ); (embryonic stage 14, RNA in situ); 2 more
- HGTX: (embryonic stage 13, RNA in situ); (embryonic stage 16, RNA in situ); 2 more
- hid (head involution defective): (embryonic stage 12, RNA in situ); (embryonic stage 14, RNA in situ); 4 more
- hoka: (embryonic stage 14, RNA in situ); (embryonic stage 16, RNA in situ); 2 more
- how: (embryonic stage 13, RNA in situ); (embryonic stage 15, RNA in situ); 2 more
- Idh: (embryonic stage 13, RNA in situ); (embryonic stage 14, RNA in situ); 2 more
- ihog: (embryonic stage 16, RNA in situ); (embryonic stage 12, RNA in situ); 4 more
- ImpE1: (embryonic stage 16, RNA in situ); (embryonic stage 14, RNA in situ); 2 more
- ImpL1: (embryonic stage 16, RNA in situ); (embryonic stage 13, RNA in situ); 2 more
- inv: (embryonic stage 12, RNA in situ); (embryonic stage 14, RNA in situ); 4 more
- Inx2: (embryonic stage 15, RNA in situ); (embryonic stage 14, RNA in situ); 2 more
- IP3K2: (embryonic stage 16, RNA in situ); (embryonic stage 14, RNA in situ); 2 more
- jbug: (embryonic stage 13, RNA in situ); (embryonic stage 16, RNA in situ); 2 more
- Jhbp12: (embryonic stage 15, RNA in situ); (embryonic stage 14, RNA in situ); 2 more
- Jupiter: (embryonic stage 16, RNA in situ); (embryonic stage 14, RNA in situ); 4 more
- kni: (embryonic stage 13, RNA in situ); (embryonic stage 16, RNA in situ); 4 more
- knrl: (embryonic stage 15, RNA in situ); (embryonic stage 16, RNA in situ); 2 more
- ko: (embryonic stage 15, RNA in situ); (embryonic stage 16, RNA in situ); 2 more
- kune: (embryonic stage 11, RNA in situ); (embryonic stage 12, RNA in situ); 4 more
- LamC: (embryonic stage 15, RNA in situ); (embryonic stage 14, RNA in situ); 2 more
- lz (lozenge): (embryonic stage 13, RNA in situ); (embryonic stage 16, RNA in situ); 4 more
- mas (masquerade): (embryonic stage 13, RNA in situ); (embryonic stage 14, RNA in situ); 4 more
- mgl: (embryonic stage 14, RNA in situ); (embryonic stage 15, RNA in situ); 2 more
- mid: (embryonic stage 15, RNA in situ); (embryonic stage 11, RNA in situ); 4 more
- mir-279: (embryonic stage 13, RNA in situ) PMID:16330759
- Nep2: (embryonic stage 16, RNA in situ); (embryonic stage 14, RNA in situ); 2 more
- nolo: (embryonic stage 14, RNA in situ); (embryonic stage 15, RNA in situ); 4 more
- Npc2b: (embryonic stage 13, RNA in situ); (embryonic stage 14, RNA in situ); 2 more
- nrv1: (embryonic stage 16, RNA in situ); (embryonic stage 14, RNA in situ); 2 more
- nw (narrow): (embryonic stage 16, RNA in situ); (embryonic stage 15, RNA in situ); 2 more
- nyo: (embryonic stage 13, RNA in situ); (embryonic stage 14, RNA in situ); 2 more
- Oatp33Eb (Organic anion transporting polypeptide 33Eb): (embryonic stage 16, RNA in situ); (embryonic stage 15, RNA in situ); 2 more
- Obp56a: (embryonic stage 12, RNA in situ); (embryonic stage 15, RNA in situ); 4 more
- obst-B: (embryonic stage 13, RNA in situ); (embryonic stage 16, RNA in situ); 2 more
- Ocho: (embryonic stage 11, RNA in situ); (embryonic stage 12, RNA in situ)
- odd: (embryonic stage 15, RNA in situ); (embryonic stage 13, RNA in situ); 4 more
- ogre: (embryonic stage 13, RNA in situ); (embryonic stage 11, RNA in situ); 4 more
- Oseg4: (embryonic stage 16, RNA in situ); (embryonic stage 15, RNA in situ); 4 more
- Osi12: (embryonic stage 16, RNA in situ); (embryonic stage 14, RNA in situ); 2 more
- Osi2: (embryonic stage 15, RNA in situ); (embryonic stage 13, RNA in situ); 2 more
- Osi6: (embryonic stage 16, RNA in situ); (embryonic stage 13, RNA in situ); 2 more
- out: (embryonic stage 12, RNA in situ); (embryonic stage 11, RNA in situ)
- pasi1: (embryonic stage 12, RNA in situ); (embryonic stage 13, RNA in situ); 4 more
- Pgant2: (embryonic stage 13, RNA in situ); (embryonic stage 15, RNA in situ); 2 more
- Pgant5: (embryonic stage 15, RNA in situ); (embryonic stage 14, RNA in situ); 2 more
- Pgant7: (embryonic stage 15, RNA in situ); (embryonic stage 14, RNA in situ); 2 more
- Pif1A: (embryonic stage 15, RNA in situ); (embryonic stage 16, RNA in situ); 2 more
- pip: (embryonic stage 15, RNA in situ); (embryonic stage 14, RNA in situ); 2 more
- ple: (embryonic stage 16, RNA in situ); (embryonic stage 13, RNA in situ); 2 more
- prage: (embryonic stage 14, RNA in situ); (embryonic stage 15, RNA in situ); 2 more
- pyd: (embryonic stage 15, RNA in situ); (embryonic stage 13, RNA in situ); 2 more
- pyd3: (embryonic stage 12, RNA in situ); (embryonic stage 11, RNA in situ)
- qsm: (embryonic stage 13, RNA in situ); (embryonic stage 14, RNA in situ); 2 more
- Qsox1: (embryonic stage 13, RNA in situ); (embryonic stage 16, RNA in situ); 2 more
- qua: (embryonic stage 13, RNA in situ); (embryonic stage 14, RNA in situ); 2 more
- Rab23: (embryonic stage 14, RNA in situ); (embryonic stage 16, RNA in situ); 2 more
- RhoGEF64C: (embryonic stage 13, RNA in situ); (embryonic stage 15, RNA in situ); 2 more
- RpL3: (embryonic stage 13, RNA in situ); (embryonic stage 14, RNA in situ); 2 more
- Rsod: (embryonic stage 13, RNA in situ); (embryonic stage 14, RNA in situ); 2 more
- sala: (embryonic stage 15, RNA in situ); (embryonic stage 16, RNA in situ); 2 more
- sano (serrano): (embryonic stage 13, RNA in situ); (embryonic stage 14, RNA in situ); 2 more
- Sans: (embryonic stage 14, RNA in situ); (embryonic stage 15, RNA in situ); 2 more
- Sec61beta: (embryonic stage 15, RNA in situ); (embryonic stage 13, RNA in situ); 2 more
- Sema5c: (embryonic stage 15, RNA in situ); (embryonic stage 14, RNA in situ); 2 more
- Sgsh (N-sulfoglucosamine sulfohydrolase): (embryonic stage 14, RNA in situ); (embryonic stage 16, RNA in situ); 2 more
- Shark: (embryonic stage, immunohistochemistry) PMID:7892198
- shg: (embryonic stage 16, RNA in situ); (embryonic stage 14, RNA in situ); 2 more
- Shrm: (embryonic stage 13, RNA in situ); (embryonic stage 12, RNA in situ); 4 more
- sit: (embryonic stage 13, RNA in situ); (embryonic stage 16, RNA in situ); 2 more
- slow: (embryonic stage 13, RNA in situ); (embryonic stage 14, RNA in situ); 2 more
- Sox21b: (embryonic stage 13, RNA in situ); (embryonic stage 15, RNA in situ); 2 more
- SP1029: (embryonic stage 14, RNA in situ); (embryonic stage 13, RNA in situ); 2 more
- spir: (embryonic stage 13, RNA in situ); (embryonic stage 15, RNA in situ); 2 more
- Spn100A: (embryonic stage 15, RNA in situ); (embryonic stage 16, RNA in situ); 2 more
- Spn88Ea: (embryonic stage 14, RNA in situ); (embryonic stage 16, RNA in situ); 2 more
- spz5: (embryonic stage 15, RNA in situ); (embryonic stage 14, RNA in situ); 2 more
- Surf4: (embryonic stage 15, RNA in situ); (embryonic stage 16, RNA in situ); 2 more
- Swim: (embryonic stage 16, RNA in situ); (embryonic stage 14, RNA in situ); 2 more
- Tep3: (embryonic stage 15, RNA in situ); (embryonic stage 16, RNA in situ); 2 more
- Timp: (embryonic stage 15, RNA in situ); (embryonic stage 14, RNA in situ); 2 more
- tkv: (embryonic stage 15, RNA in situ); (embryonic stage 13, RNA in situ); 2 more
- Tmhs: (embryonic stage 14, RNA in situ); (embryonic stage 13, RNA in situ); 2 more
- Tpc1: (embryonic stage 13, RNA in situ); (embryonic stage 14, RNA in situ); 2 more
- TppII: (embryonic stage 15, RNA in situ); (embryonic stage 14, RNA in situ); 2 more
- Tsp74F: (embryonic stage 14, RNA in situ); (embryonic stage 13, RNA in situ); 2 more
- ttk: (embryonic stage 13, RNA in situ); (embryonic stage 14, RNA in situ); 4 more
- TTLL15 (Tubulin tyrosine ligase-like 15): (embryonic stage 14, RNA in situ); (embryonic stage 13, RNA in situ); 2 more
- tutl: (embryonic stage 14, RNA in situ); (embryonic stage 16, RNA in situ); 2 more
- tw: (embryonic stage 13, RNA in situ); (embryonic stage 16, RNA in situ); 2 more
- TwdlT: (embryonic stage 13, RNA in situ); (embryonic stage 14, RNA in situ); 2 more
- twz: (embryonic stage 15, RNA in situ); (embryonic stage 14, RNA in situ); 2 more
- Uba5: (embryonic stage 16, RNA in situ); (embryonic stage 14, RNA in situ); 2 more
- vari: (embryonic stage 13, RNA in situ); (embryonic stage 14, RNA in situ); 2 more
- Vdup1: (embryonic stage 16, RNA in situ); (embryonic stage 15, RNA in situ); 2 more
- vri: (embryonic stage 13, RNA in situ); (embryonic stage 14, RNA in situ); 2 more
- wrm1: (embryonic stage 13, RNA in situ); (embryonic stage 14, RNA in situ); 2 more
- wrm2: (embryonic stage 16, RNA in situ); (embryonic stage 14, RNA in situ); 2 more
- Xbp1: (embryonic stage 16, RNA in situ); (embryonic stage 13, RNA in situ); 2 more
- Yp1: (embryonic stage 15, RNA in situ); (embryonic stage 13, RNA in situ); 4 more
